Organism: Homo sapiens
Source: ChEA3 tissue library, innate immunity
Content: genes co-expressed with the factor in samples of this tissue

Co-expressed genes (300):
FNDC3B, MCTP1, TBC1D9, PTPN12, ATP13A3, PIK3AP1, HIPK3, DMXL2, DENND5A, MTF1, ST3GAL1, SLC36A4, GPD2, MED13, MORC3, FBXL3, BACH1, SLC11A2, SAMTOR, HIVEP1, OTUD4, SUSD6, CLIC4, ATP2C1, NCOA4,
ATP2B1, NPTN, ADAM17, PRKAA1, RASGRP1, NAB1, HIF1A, RAP1B, PPP4R2, ZC3H12C, CHM, TBK1, AQP9, ACSL4, OSBPL8, LRCH1, SLC39A8, EML4, ITGAV, PSEN1, RPS6KA3, SLC30A1, LIG4, ANO6, ARHGAP20,
ZFYVE16, WASHC4, FMN1, LEPROT, VPS37A, NCR3LG1, GSAP, TRIP12, ZNF697, EPC2, IRAK2, CD44, GK, USP32, TOPORS, NAMPT, SNX10, TRAPPC10, TFEC, LRP12, PATL1, SPATA13, PCNX1, MAP3K5, USO1,
RFFL, SGTB, RP2, NFE2L2, ABL2, TNFAIP6, HS3ST3B1, DOCK4, NBN, B4GALT1, MFAP3, NEK7, RNF169, SGMS2, KDM7A, HBP1, RAP2C, KBTBD2, EFR3A, PTPRJ, TLR1, USP12, LYN, TLR8, XIAP,
CRYBG1, TANK, TRPA1, DICER1, DGKH, ACSL1, SPPL2A, ELOVL7, CPEB4, IFNAR1, BHLHE41, TMEM168, FBXO30, VAMP4, SLC25A24, ENTPD7, SEC22B, MITF, REST, SCYL2, ABI1, KYNU, DNAJC3, NSUN3, MED23,
ADAMDEC1, MBNL1, EXOC8, IQGAP1, ATP11B, UBE2J1, IL7R, TAB2, SLC71A1, MAML2, CXCL8, PSTPIP2, DPYD, GORAB, TAB3, CYBB, DRAM1, B4GALT5, TBC1D23, NUS1, ADAM10, ITPR2, IRAK3, RNFT1, CHST11,
CSGALNACT2, PLEKHF2, CHUK, SGPP2, NBPF19, MTMR6, LMBRD2, CRIM1, CDC42SE1, SH3PXD2B, DYNLT3, PAG1, PNRC2, TMEM161B, ZSWIM4, TLR2, ZFX, CLEC4D, SLC35F5, GVINP1, MYOF, TNS3, ASAP1, NOTCH2, PNPLA8,
SOS2, GNPTAB, KANK1, RAPGEF2, SAV1, KLF9, PTPRC, BRCA2, ATF6, SLC26A2, MTMR3, GNS, DSE, IBTK, IL1A, RBMS1P1, VWA8, TP53INP2, PCGF5, SMCR8, TBC1D2B, GAB2, TMED5, BCL2L2, HECA,
CCDC93, MON2, TRAM1, CH17-472G23.4, ARHGAP31, CYLD, USP16, CLEC4E, PELI1, EPB41L3, RICTOR, UBXN4, SMURF1, LPAR1, ZNF281, RP11-402J7.2, ZBTB1, TSTD2, PKD2, RASA2, PDE4DIP, GOLGA5, RP11-153M7.1, TMED7, SLAIN2,
RNF13, TMEM165, CXCL1, AGFG1, ARHGEF11, PLD1, TRGV6, WAPL, AFTPH, CLINT1, FHIP2A, ARFGAP3, SLK, PHACTR2, TRGV5, CPED1, NFE2L3, E2F3, DUSP16, DENND4A, NUP98, ADGRE2, OLR1, XBP1, AP5M1,
POLK, ZNF267, PDLIM5, SLC9A8, ZC3HAV1, STXBP5, HIVEP2, CHST2, SLC7A11, SIRPA, TP53BP2, NRAS, ABCA1, RAB5A, MINDY3, TASOR2, TRAF3, TMF1, AP4E1, EIF2AK3, ZEB2, IMPA1, SIGLEC18P, NUFIP2, SLC8A1,
AC013444.1, HSD3BP5, RP11-34E5.4, ASXL2, TRGV5P, RHOU, ELF1, EAF1, NUMB, CACUL1, KLHL5, NT5C2, MET, TGOLN2, KLHL2, INO80, MMP14, USF3, INO80D, AZI2, TRGV8, TBC1D30, ZBTB43, RP11-8H2.1, SPTLC1

Transcription factor: NR3C1 (nuclear receptor subfamily 3 group C member 1)
